Neocuproine
Homo sapiens, DSigDB

Evidence: PubChem bioassay activity

Targets (7):
- TDP1 (tyrosyl-DNA phosphodiesterase 1): Potency 0.0164 uM; Potency 0.1458 uM
- IDH1 (isocitrate dehydrogenase (NADP(+)) 1): Potency 0.0058 uM
- SLC5A7 (solute carrier family 5 member 7)
- NR5A1 (nuclear receptor subfamily 5 group A member 1)
- NR2E3 (nuclear receptor subfamily 2 group E member 3)
- NOD1 (nucleotide binding oligomerization domain containing 1)
- NR5A2 (nuclear receptor subfamily 5 group A member 2)
